Transcription factor: EPAS1 (endothelial PAS domain protein 1) (part 2 of 2)
Species: Homo sapiens
Database: TFLink, small- and large-scale evidence

Targets, continued:
GLCE, ZFP69B, ALKBH5, PARP9, PTDSS1, CFAP68, DUSP7, ZHX2, TINF2, ZDHHC7, BID, UBE2Z, MRGBP, PALD1, VAPA, EHBP1, HPSE, SMARCC1, ASS1, ARID2, ANKRD28, B3GALT6, TMEM187, ARHGAP45, DCAF5,
DPYSL2, SMPD3, DYNLL2, CSNK1G3, EYS, TMEM87B, TUBA8, C21orf91, NKD1, APBB3, INTS1, SLC25A6, ANKMY2, TMX1, ALDH18A1, CERT1, S100A4, SH3GL1, HAS3, NXN, UBE2D3, ABHD18, BET1, NAE1, FAH,
CP, CENPN, SLC2A4RG, APRT, CIRBP, SF3B2, PIGB, SGPP1, ARL4C, MTCH2, YIPF3, AKNA, SOWAHD, DROSHA, DCAF13, BAP18, C16orf95, CISD3, INSIG2, SHROOM2, INTS9, STX3, PLA2G15, MPI, MALT1,
ARAP2, THOC6, RAB31, GYG2, MOSPD3, RFESD, ZSCAN20, TAF5L, FANK1, LPAR2, ALOX5, ETS1, C12orf76, PNKD, HSPE1-MOB4, EDEM1, TMEM69, SMARCD1, TMT1B, WDR6, PLEKHA8, POLA2, PTPA, PIEZO2, TAF13,
NAPG, GDPGP1, DECR1, DLG5, SLC35F3, SNX30, DHX32, EHD1, S100A1, MEGF6, TMX2, SCD, STXBP1, PSMG3, BOLA3, AP4E1, ZNF852, CCND3, SAR1B, DOK7, TXNDC17, ATG4B, BEND6, STAC, PRPF6,
AHI1, NDRG1, GSS, PTCD2, SPIDR, PDCD2L, NEURL3, CALD1, VMP1, CYTH4, G6PC3, PLEKHG3, CMC2, ZC3HC1, PTPRD, PTEN, TMED9, TOP3A, ZC3H12D, GIPC1, DPYS, ZNF76, SLC8A3, CNTNAP2, HMGN1,
BRIX1, SRXN1, FEZ2, CDC42, DYNLT2B, RAPGEF1, RAD52, CLPSL2, NHLRC1, LOXL2, EFNA1, PECR, VCPKMT, ZNF585A, ZNF707, CASC3, NIPA1, RPH3AL, MTBP, SLC30A10, FIP1L1, C4orf36, DLK2, MYLIP, MELK,
PTPN21, POM121, ZNF774, EPN1, NR2C2AP, FRAT1, IL17B, PHLDA1, ITFG2, IL18BP, COG2, LPP, SMG6, ABHD12B, ERAP1, PNRC2, FAM107B, LRRC23, DIS3L, NHEJ1, POU2AF1, RBM39, FGF1, GSAP, BFSP1,
EPDR1, EPHB1, MRPL40, FEM1C, GTF2A1, SOX9, CCDC198, GATB, THAP5, UTP4, SEC23IP, SS18, USP36, RSRC2, DNAJC27, SULT6B1, ZNF250, STARD4, UBA52, PTPRE, PDCD1LG2, NRP1, BIRC2, MAP3K7CL, USP54,
PMS1, HSD17B4, PHF21A, ATXN1, CELSR1, GRIPAP1, FAM3B, PGM1, DENND4B, ALDH7A1, ODAD3, NCKAP5L, FARP2, DTWD1, DENND4A, PEDS1-UBE2V1, SLC16A6, TERF2, TET2, ANKUB1, MAP1LC3B, ANKZF1, NQO2, LTAP1, MT-ND1,
SPAAR, CRKL, GPM6A, TMEM92, NARF, VEZT, SEMA4B, UBE2R2, EEF1AKMT4, C10orf90, PIP4P2, RGS3, CPEB2, DXO, SRSF7, MYO9B, GUK1, OXSM, TGIF1, POM121L2, HILPDA, DDB2, JMJD1C, RNASEK, KCNK1,
LRRC8A, WHR1, SLC25A39, SKIC8, UBL3, TTC17, MS4A5, FSD1L, C2orf81, HSD11B1L, SLC27A3, USE1, IKZF5, INAFM2, CETN3, RPS3, MFAP2, LRRC31, HEG1, EMSY, DRG2, POFUT4, ATG101, CAMK1D, PET117,
NUDT22, EFEMP2, MT-ND6, DNAJC30, DISC1, CD82, ODAM, TBL1XR1, PDE8A, YWHAQ, ATF2, DYNLT3, HNRNPDL, ADAP1, ENY2, F13A1, ITGA7, TLK1, PSME3, SOS1, LSP1, NDST2, CDK1, UQCRC2, RIPK2,
GET3, SYNDIG1, TMEM222, CKS1B, ADGRG1, EIF4A3, GLI2, CD151, THAP7, F2, INO80, SKIL, ATP5PO, MRPS15, ANK3, DMAC2L, SCRIB, NFKBIA, EFNA3, ARID1A, ASDURF, KIAA1217, RPS3A, OSGEP, SLC35A4,
MLX, NDUFB9, RUNDC1, ZBP1, RHOBTB1, ACBD3, RMP64, PPP2R1B, PIGH, THAP8, TMEM179B, SH2D3A, NABP2, PRMT1, NGEF, ELF3, CD44, ANKH, IL13RA1, CAPN7, CNOT12, ADAM18, PPFIBP2, CEP104, FAM13B,
GDI2, LBH, KBTBD4, CDK4, PIERCE2, RING1, TMEM250, CCNY, PDIA3, PPP1R13L, LDHA, UPRT, BRINP2, PITPNC1, BCAT1, DUSP1, MAEL, MBD6, FIBP, KRT75, TDP1, FNDC3B, ASH1L, SSBP3, ARMC9,
NDST1, LRRC1, KMT2A, PCID2, AXDND1, CCL28, POLDIP3, SLC9A5, GLOD4, ACTR1A, AHNAK, RLF, METTL26, MBNL1, PNPLA8, LUC7L2, NPPB, RAD18, POLR3A, SORT1, MRPL51, PDE6D, SF3A2, NRIP1, SMAD3,
MAPDA, AOPEP, RPL3, SIK2, ABHD2, BAIAP2, CCR10, NACA, NDUFB1, GNAI1, COMMD2, EXOSC5, SEMA5B, PTPN18, BAZ1B, FLRT3, NAA80, P4HB, SMPD4, FRMD8, NDC80, CHTOP, ADGRF4, STMN1, CEP57L1,
LOX, PRDM9, NOL9, ABTB2, CSPP1, NDUFB10, CHTF8, EDDM3A, GLTPD2, UBB, DDX47, MYO5C, ZNF341, MZF1, ATOSA, TAF8, PJA2, ZFP37, TSR1, PLEKHA7, APPBP2, STXBP5, PPP1R18, CYP39A1, CHSY1,
HELB, RTF1, PRKCZ, LHFPL5, ZNF792, CDC14B, RAD23A, TLR1, COL13A1, SREK1IP1, HEMK2, RB1, CCDC85C, TNS3, PIM1, SEC14L1, RIN1, EGLN1, WASHC3, LILRB3, ADRM1, CACNA1C, MERTK, MBL2, FKBP2,
BTAF1, POLL, RHEX, ERP29, SYS1, SHKBP1, WNK4, CD47, TCP11L1, PLEKHJ1, TAF7, NR4A2, SLC15A2, POM121C, CCDC137, HIBADH, ATG16L2, TEC, ASB1, TPRA1, ANGPT1, DAP, ARF6, COX7A2L, TMEM14B,
KDM3A, RASSF4, ACVR1, VXN, PHACTR4, CCN1, UBIAD1, F11R, TFF3, RICTOR, TAOK2, DCAF11, FBXO17, DNAJB2, DCAF12, C1orf52, ARF1, TXNDC16, DEDD, UBAP2L, TRIM26, RPL12, TFDP1, VAMP4, PTGES3,
BLOC1S3, PWWP3A, BTBD19, PPP1R12A, ZNF765, C2CD5, CSNK1E, RPL36, FGGY, HOXD3, PDIA5, FKBP15, CENPB, ARHGEF12, HLTF, GNG11, MIX23, AKAP10, GABARAPL1, TMEM87A, HNRNPR, SP4, RPS10, CD300A, OSBPL3,
SLC25A23, ZNF787, CRLF3, WNT10A, WDR83OS, KAT6A, EEPD1, ZNF669, ZDHHC24, RPS9, NFATC4, PSMD3, NMRAL1, DSTYK, ILF2, HSD17B6, CDC14A, BAZ1A, CYFIP1, VPS53, PEX3, AKR1B1, TPR, TOR4A, AMPD2,
DDX42, TBL1X, DCP1B, PLPP6, ANAPC13, THAP2, MEPCE, LFNG, ATG10, SNAP29, CDC37, PHF20L1, CBX1, TMTC2, UBE2D4, RAB18, HECTD4, DEPP1, MT-ND3, FAM171B, TMSB10, AP1S1, EEF1AKMT3, DNAI1, LASP1,
RNF167, CCNL1, ADPGK, SRRM1, RASA3, PLEKHG4B, PCLO, TOMM20, MYOF, FANCB, ARG1, IFT70A, ITGB3BP, CCDC192, CLP1, RMC1, ZNF574, ZNF843, AGAP1, STIP1, TMEM248, ARHGEF37, SLC2A5, SLAMF9, TTLL12,
BAG6, KPNB1, TTC13, EHBP1L1, PPP1R21, DIPK2A, TBP, TNIP1, HOXA11, PIH1D1, CABIN1, AJUBA, DBP, NR0B2, HCAR3, KLRD1, STPG1, NKAIN1, EDEM2, CHURC1-FNTB, TTLL7, NISCH, SAP30BP, CCT4, ERBB3,
WDR27, MPP4, NME1, DGCR8, DNAJC5, RBM15, COA1, SMG8, C1orf174, ARMH4, ETV4, RERE, KALRN, PERP, JARID2, MAP3K5, CHCHD6, HK1, PGM2L1, COG1, METTL4, NFKB1, ALDH4A1, ATPAF2, NFYA,
ID2, LRP2BP, CNOT2, CXCL8, DTX3L, TIMM10, CNNM2, SLC16A3, DBI, PROCR, GPR146, CR2, RPS12, FHIP1A, CYP51A1, CCDC91, INTS8, UBR4, PDXP, WDR82, FRMD6, ANXA4, KLF6, NRN1, SPATA12,
GRAMD2B, DOHH, FOXO3, SFN, RHOT1, MYO19, TSC22D1, TRAF2, TTLL4, CYBA, NUBP1, KTI12, GLYCTK, MAP3K14, HADHA, TSPAN4, NFE2L2, C1QTNF1, IMMT, C11orf68, BORCS5, AP3S2, ENKUR, USP16, USP32,
SLC41A1, MTR, C1orf226, PSMB1, SPHK1, SERINC5, PPM1D, TPD52L2, OSGIN1, RSPH3, TBC1D1, PRLR, SPC24, PHLDB2, TNFSF4, POLK, TMEM45A, DLX4, ARL6IP4, PLOD2, FAM3C, NADK2, CDKN2B, RNF181, CCN3,
PLCXD2, RASSF1, IGF2BP2, CD55, CLCN6, PDLIM4, IKBKG, DPP9, PTGES2, PPP1R3B, CNDP2, ZNF484, ERMN, ARL6IP6, TNRC6A, INHA, CCL26, PFKFB4, CBX3, CSRNP1, USP48, MYL6, GCC2, CKAP2L, BTG1,
IFT56, KRT7, SDF2, STXBP3, TMTC3, CD63, MAFF, PHPT1, DHRS3, ACTB, PRRT1, PIK3C3, NBN, TNS1, EPB41L5, TMCC1, PFKFB3, EPHA5, UBXN2A, CEP295, SH3BP4, NR2C1, WDR83, FAM177B, VPS18,
HARS2, HNRNPA2B1, SYPL1, LAD1, PLEKHG4, MAPK6, PUS1, NT5DC1, NAPA, CYP1A1, GAN, CSGALNACT1, C5orf15, REXO4, POC5, SDHD, PDIA4, TRIB3, ELOVL2, CAV1, RFFL, SGK2, HNRNPF, GTPBP10, SMC3,
CDC20, FEM1A, TMC1, NPAS2, ARHGAP32, MKKS, URB2, FKBP3, NDUFB8, TEX2, WWTR1, POFUT1, C3orf52, ATP6V1E2, FOXA2, CCDC159, FXYD2, SIPA1L1, PPFIA3, HOXA2, SYNRG, GPRC5A, CEP192, GFPT2, SCO1,
PPP4R1, SDCCAG8, SLC4A7, PNO1, CZIB, FHAD1, LRIG3, CAMK2D, SYDE1, IL1R1, RSRP1, R3HCC1L, DNMT3B, ZNF318, SGO2, STARD9, GFUS, RBAK-RBAKDN, APLN, BIRC5, GOLGA8A, ZHX1-C8orf76, C11orf91, RND1, MED8,
TTYH2, PLEKHA3, SET, IBA57, NREP, SRSF5, RALYL, GRIFIN, GPR160, SAMD12, RPL34, FRMD4B, CEP250, C6, EIF2B4, TRIM6-TRIM34, TLCD3A, PKP4, RALGAPA1, STAT3, ANKRD18B, NARS1, TBC1D12, PSMD1, TEAD4,
B3GALT5, GGA1, FAM120AOS, TBC1D9B, SMIM14, GGPS1, PLCB4, HNRNPUL1, UBN1, RNF217, FAM117B, P4HA2, AHCTF1, CHCT1, KLHDC9, SLC35E1, RAB8A, SMYD3, AGGF1, ITGB8, RRAS, JADE1, AGPAT1, ZKSCAN2, ERCC1,
ANO6, NR1D1, MT1X, SDSL, NXPE3, CDK5RAP2, CBLL1, GPR39, DGAT2, CFAP99, RCC1L, COQ7, DPCD, GID4, SUN1, CXXC1, SFSWAP, TMEM273, FAM216A, RCCD1, MRTFA, TRA2B, SH3BP5, HIVEP2, KHDRBS1,
ECE1, PPP1R9B, GPX1, C16orf96, DFFB, CNPPD1, SMAD1, AANAT, RNF7, HCFC1, TLE3, DAGLA, BANF1, PPAT, TRNAU1AP, SLC35B4, GIGYF2, ARRDC1, KLF7, MEA1, PSMA7, ABHD12, KAT2B, MTFR1L, SPIN1,
MYO1B, TRIB1, TRIM52, ARRDC2, ARHGEF3, CDK13, TOMM34, SPEF2, CNPY2, TMEM91, NHLRC4, COL8A1, ADSS1, ICE1, MIMS1, EIF3F, TMEM254, FBXO42, ZMYND8, BRD9, HS3ST3A1, CNBD2, B2M, DIP2B, LRP3,
BLOC1S4, MT-ATP6, SAXO1, GNPDA1, SNAP23, ZNF670-ZNF695, PFN2, PGM2, S100PBP, FBXO15, PKNOX1, GPRC5C, ZNF10, SOCS7, HMOX1, RNF19A, CCDC7, ARFIP1, RUVBL2, ZNF329, TJP2, RDX, C2orf92, XPNPEP1, CAMTA2,
PELP1, NNMT, PLEKHM1, VCF1, CNKSR1, SCG5, EIF5A, DNAI7, RFX3, GAL, ARHGAP21, OTUD6B, ZBTB47, YBX3, OXCT1, TSPAN3, LONP1, DCAF8, FERMT3, ZCCHC2, CDC42SE1, RBM8A, MTCL3, DRAP1, ARHGAP15,
PI4KA, STRN3, TAF15, ILDR2, AFG1L, TMEM131, IL4I1, JUNB, LSM12, IFNGR1, CCDC163, POC1B-GALNT4, ACOT13, ADORA1, EVC, LACC1, L3HYPDH, PIGT, TGFBR2, LIPA, RPS11, IP6K1, DDX60L, TXNDC15, KDELR3,
KIF21A, PPARGC1B, ANKRD12, ZBTB1, PARP2, ACOX3, RELL1, NCK1, PREP, SNX11, SLX9, REL, C6orf141, RNF220, BROX, POLD4, SVIL, NEK9, HINFP, ZNF491, EIF5A2, SCAMP1, SCLT1, SLC25A37, MGLL,
CREB1, MAD1L1, ELP5, ZNF596, GNAL, GPNMB, TRIM7, RPS6KA4, KAT6B, RPS6, AAMDC, PATL1, APAF1, CA2, DVL2, PCM1, FZD4, SORBS1, MTX2, RASSF7, GALNT6, ARHGAP31, IWS1, HMGB1, MAP2K3,
STK3, EIF4A1, SREK1, MATR3, EEF2K, FOLR3, GFRA2, RNMT, PPT2, PPP1R14B, PACRG, TNC, BHLHE40, TCF4, KDM1A, OPA1, PRP4K, MIF, SERGEF, CEP135, BLZF1, NUP85, FA2H, CHURC1, TRAV13-2,
MAF1, POLR2I, PSAP, NNT, FIGNL1, ASXL1, TOR1AIP1, TRIAP1, EFNA5, CENPF, CPOX, NQO1, BECN1, CLK2, SDAD1, GLRX, BRD2, CUL3, CPEB4, ZC3H14, CUEDC1, SPAG4, FAM177A1, ZBTB45, KLHL12,
MCCC2, KIAA0586, SAR1A, CRYAB, GEMIN6, WNK1, MLXIP, MUC1, DNAAF3, SNRPA1, SERPINA1, ULK4, SIGLEC7, CBX8, ZNF532, TPCN1, MPIG6B, CFAP36, GPR107, RNASEH1, TRPV3, LSM14B, U2AF2, TBC1D4, PRMT5,
BDH1, PFN1, EIF2AK1, DOCK6, SLC35E3, TRAPPC3, DRC10, NEDD4L, FER, HPS3, CEP95, CALCOCO1, TTL, MRS2, ADCY8, ACVR2A, PMAIP1, FOXJ3, ATAD2B, AGBL5, SYNPR, WDR25, GRINA, TFEB, HNRNPL,
MDH1, CRNKL1, CSRNP2, SH2D5, RAD9B, UMPS, SDF4, USP53, RRAS2, SNTA1, KLHL22, WDR55, RHBDD3, E2F5, OSBPL9, NAV3, VPS29, HKDC1, GAD1, P3H2, ERVK3-1, ATP5IF1, RGS9, FRMPD4, DTNB,
PEA15, PER1, TNFRSF14, PRPF38B, IMP4, TMEM161A, APC, PHACTR1, EED, GTSF1L, PPP2R3B, FKBP10, CEP19, C2orf76, NR1D2, SSH1, PAFAH1B1, CENPH, RRM2B, LAMTOR5, ACOX2, UBE2J2, SOCS2, MAPK14, RAC1,
BCL2L2, VGLL4, RPS21, SLC22A4, FGF11, CTDP1, CPA4, TMEM144, NEURL4, MAN2A2, EXD2, ZSCAN12, TMEM214, RAB1A, RAB11FIP3, TXNRD2, NOL8, CCNT2, HAVCR1, TLE6, MRC2, SLC12A8, USP19, SYT7, ZMYM3,
ANAPC1, KNSTRN, GDPD5, HOMER1, ATRAID, CDS2, PDGFA, KEAP1, GPR141, SLC16A1, USP28, MAP4, TENM2, NOX5, FUT4, ZC3H4, ZBTB18, ZZZ3, BRI3BP, GRAMD1B, MCC, CTR9, CFAP77, SYNJ2, SHC4,
NEURL2, DNAJC14, C19orf12, WBP11, AK5, AVIL, STAT1, S100A10, GOLGB1, SLC12A9, BCCIP, STMN3, BOP1, PIGBOS1, CREBBP, TRIM33, GCNT2, ATXN2L, TATDN1, RRN3, DUSP12, ISG20, PCMT1, METTL16, FAM81A,
RPLP1, LUZP1, ZNF34, CD163, TSACC, CHCHD2, ZYX, NDUFS3, HROB, FLNB, GVQW3, DNM1L, ASCC3, CYB5R2, USP34, SYTL2, PTK2, CCT8, RNF13, DPP8, SNX14, NELFA, FIBCD1, STAT6, LIMK1,
BCKDK, RIN3, ALDOC, CYC1, ESR2, TMEM40, ANAPC15, TCN1, CHMP4C, MLLT1, MPDZ, H2AC6, H2AC12, MDM2, ANAPC7, NUP58, CHST11, GAA, TLE1, HABP2, LONRF1, TIPRL, CS, FHL2, AKAP1,
TBC1D17, RPL23A, SRSF11, HAPSTR1, SDK1, RGS6, GPR19, FBXL13, THBS4, TSLIG3A, CCDC12, STX10, METAP1D, DAPK1, EPB41L3, C2orf68, TEAD1, ITGB5, GSDMC, SLC37A3, HOXA10, PAFAH2, SPTBN1, ZNF251, RIT1,
FOXN3, C19orf67, KIFC1, TBK1, ZBTB4, USP3, EGR2, TNFSF9, XPO1, HIPK2, APEX1, CDK5RAP1, ACSL1, LMNA, ACSS2, RAPGEF3, CFAP73, SPNS2, SMG9, GMPPA, DMTF1, MRM3, COL7A1, HOXA4, NCOA5,
PABPC1, NAP1L1, SLC25A30, FNDC3A, IER3, OR8D1, ZFC3H1, U2SURP, MT-CO1, GOSR2, CTDSPL2, CNEP1R1, CREB5, TMEM67, SESN1, FKBP9, AOX1, HCFC1R1, EFCAB5, CREBL2, H2AZ2, CLIP1, MAP3K3, CAPN2, RPL10,
EPS15, EID1, AXIN2, GPSM3, GNAI3, CDYL, CFAP74, RAP2B, HLF, ITGB1, HOXA3, NSMAF, EXOSC7, WDR18, HEXA, CTDNEP1, XPOT, CNN3, IMPDH1, C2CD3, MIPEP, PMVK, GPR161, ZNF639, DGAT1,
GJB2, PDIA2, RPL15, GARNL3, YEATS2, BCAS3, MIPOL1, TPBG, SEC24D, KLF4, BMP1, PCNA, SH3BGRL3, TBC1D10C, GFOD1, EPB41L4B, SHTN1, MAFK, SCMH1, ALG6, NFKBIZ, BAZ2B, EPHB6, VPS4B, LIMK2,
KHSRP, SLC44A3, TRIT1, UGT8, PKD1, PTPRH, PCGF5, YES1, PLA1A, HIRA, DOCK10, ENO4, HEATR3, CDK5RAP3, STK4, ITGA3, NOP53, CHAF1A, MCM8, ABL2, PKP1, AMOTL2, TRMT61B, TMEM63A, TOP1MT,
TXNDC11, VEGFA, ITSN1, PURA, NPTN, RELT, ATP5MF-PTCD1, ABCA3, SAMD4A, NAB1, BLOC1S2, HNRNPA3, RFX1, TIMM22, ZEB2, SPRED2, DNAJA3, HNRNPH3, CFAP96, ACOT7, PDE4A, MAP4K4, ALG3, TBC1D8B, EPHA2,
SIN3B, SLC31A1, NDUFB4, LRP6, TIGD2, GDNF, HMOX2, ENPP3, TRIM69, DUS3L, GM2A, SZT2, UBC, SNRPE, POP7, SMS, TPM4, TBX2, SACK1D, RNF5, KIRREL1, NRF1, MMP1, C3orf38, UBE2Q1,
BACH1, FNBP4, GARIN1B, RAB33B, GSTCD, ZNF593, ARHGAP26, UROS, NUP42, UBTF, SAMD4B, CCDC18, GPT, ASGR1, PGRMC2, ARL1, GTF3C6, EVA1C, ZFAND3, RAB5B, IPO4, ECE2, ACSF3, PUS7, DUSP10,
WDTC1, GDF9, DENND1A, SUN2, WAC, SLC8B1, KDM4C, RPRD1A, RPS17, SCAF11, GPN1, PAIP2, ASB14, COA4, LPIN2, NIPAL1, TBC1D22A, MANSC4, TM4SF1, MRPL55, POLR2B, NUDCD1, PPWD1, ALDOA, MDP1,
HDAC1, RAD51, MBD3, AK2, C6orf58, THYN1, SMARCD2, ARHGAP19, PLAT, IRF2BP2, LZIC, MEFV, GKAP1, DYSF, CCR7, PIGW, GPS2, SHANK2, SIT1, CXADR, BCL2L13, LRMDA, LRSAM1, TAF2, AASDHPPT,
HACL2, ANKRD11, CUL1, QDPR, SPICE1, CMTM7, STX16, WDR37, PPP1R3G, KIAA0319L, UBL4A, P2RY6, AFF1, PPME1, NDUFC1, CLPTM1, DDX18, S100A14, PRKCH, COL12A1, DCAF1, ANAPC5, MICAL3, WDR36, ANKRD13A,
GAL3ST1, PTOV1, MVK, ALG5, ABCA10, TUBA4A, ENO1, PI3, FGL1, TKT, FMO5, PMEPA1, FAM219A, FASTK, H4C1, ANXA11, RGP1, NIBAN2, PANK2, COG7, ZBED3, TWIST1, NSD2, MFAP3L, DBNL,
RHOBTB2, KIFC3, TRPT1, USP31, RNF130, DKK2, CCN5, KNL1, NOD2, BCL11A, CORO7, CNRIP1, RCHY1, LYSMD3, DARS2, SUPT20H, IARS1, DTNA, RAB30, HERC3, KMO, CEP170, MET, NCKIPSD, SRI,
RPL4, ADAMTS6, OARD1, CLDN2, CDC25B, SEH1L, CLOCK, PPP2R5B, RBBP6, ZNF584, TRAPPC2L, CIB2, HMGN2, NOL3, FMNL3, TMEM100, ITGA2, SAP30, FGD6, GPR137, TRIM37, MACROD1, PARP10, REST, FGD4,
ZNF845, AKIRIN1, LRPPRC, TSHR, UBE2E3, TFRC, RPL22, PAXIP1, MRPL58, OSBPL7, AZIN1, HSPA9, ACOX1, PRKRA, TYW3, TREM1, SEC31A, PLEC, CPT1C, POSTN, PRKD3, DNAAF2, LUC7L3, TP53, PDLIM5,
TLN1, SLMAP, CLCC1, GCN1, TOM1, MYEOV, MAGOHB, PPAN, KCTD21, GEMIN8, BBS12, NUMB, NDEL1, HNRNPLL, DUSP5, TMEM105, MXD3, ZNF274, PHYHIP, SYNC, KIF9, WDR7, USP24, TPM3, TGFA,
ADNP, NKAIN4, PTPN1, TRMT2A, TPI1, RAB3A, TIMM21, PIK3CD, EMP1, NFS1, NFIC, PDXDC1, EIF2D, SYBU, CCDC38, LAMTOR3, ABCA9, ARID5B, WRAP53, LSR, ATF7, PRELID3A, ARNT2, MRPS12, MRPS14,
FMC1, ENOPH1, TMOD1, DBNDD2, C1QL1, HRCT1, ADCK5, LONRF3, UGCG, SSX2IP, EXOC8, SNAP47, STMP1, SLC38A1, GSE1, SCN4B, ZNF219, GIPR, KDM2A, BSDC1, PARP3, NPAS1, CTNNBL1, PIGL, SLAIN2,
SMARCAL1, HECTD2, SUCLG2, ZMYM2, CWC27, STX4, RBMS1, USP8, PIAS3, CREBRF, LRATD2, WDR93, CGRRF1, RPL19, ENOSF1, AK4, UBXN6, PRKAB1, LLGL2, MIDN, SLA, PLEKHA2, POLR2H, NWD1, PPP1CB,
SRP9, CIAPIN1, SPINK6, SPATS2, PLAUR, SH3BP2, RAB7A, ZNF654, ZNF398, TEDC1, CAPN8, NAT10, DHX40, E2F6, TMEM127, REV1, GPN3, SAAL1, PLCD3, SNX8, EYA1, TRIP13, TNKS, WSB2, ZZEF1,
SESTD1, AKNAD1, TGFBI, KIF14, TG, GARS1, TIPIN, WRNIP1, LZTS2, NCOA3, SYT8, PEX39, VPS9D1, MYADM, C20orf141, ENTPD6, ATP6V1D, COQ5, NOSIP, STX6, MDM4, HPS1, AP4M1, BORCS7, RAD21,
FAM153B, THBS1, ATF7-NPFF, TCF3, NT5DC3, RPL23, GSX2, RUFY2, CPSF2, DDX3Y, LYPLA2, SKA3, C1QTNF7, ZFAND5, RAC2, TXNIP, CAND1, ERAP2, CADM1, PARL, ELANE, MAST2, MAP3K8, TMEM156, ATPSCKMT,
TNRC18, HK2, NOCT, FABP5, BSCL2, UBE2D1, ANXA5, UST, CLPB, ASPH, MT-ND5, TMUB2, LRRFIP2, BICC1, TTC7B, MRPS31, NEGR1, BUD23, TUBB3, BCL3, TRA2A, IFI30, RBPJ, SON, PHTF1,
FRA10AC1, YWHAB, TMEM267, ICAM1, UGT2B7, DERA, ETV3, VCL, MYL6B, PSMC2, TUBB2A, STEAP2, PREX2, BLOC1S1, BRWD3, EMC3, FAM47E, OXR1, SUSD1, XDH, EBF4, SBNO2, C6orf62, MMP2, PPFIA4,
ASPSCR1, KLHDC10, ZNF487, DIMT1, ZNF513, TRIM47, GAPDH, TGM5, TRIP6, TATDN3, ADGRE1, CMIP, SCAMP2, FANCA, ANTXR2, ZSCAN21, FPR1, TFAM, TBL3, ATP6V0A1, SEL1L2, CDK18, ZNF770, ST13, RAD54B,
CD109, TRAC, BCL10, SLC12A6, ZC3H10, UBQLN1, RAB11A, LMLN, GALNT12, SAMTOR, KRI1, SEC24B, MRPL39, PRKAG2, ZNF614, LPIN3, YPEL1, CIC, ERO1A, GDF15, TYK2, BEST3, CCDC125, ZNF217, ARMC10,
LRRC27, SELENOH, DDX54, SLC23A1, LCMT2, LZTS3, LEMD2, SIRT4, TMEM184A, DMBT1, RMI2, RHEB, RAB3D, ESYT2, HNRNPUL2-BSCL2, SMIM29, TUT7, SRCAP, GFER, CENPO, UNC13D, TUBA1C, DENND3, SACK1A, RAB11B,
GNS, CAMK2N2, SLC1A4, FBLN7, TTC39C, FDXACB1, NPW, POLH, PRDX1, CAPN1, RASD1, SKIDA1, SP3, RREB1, APBB1IP, LAMA1, TRIM5, RAB6A, IFI16, TFG, EFCAB13, CDC42EP3, HS2ST1, CDC73, WDR62,
TMEM70, FBXO31, SLC26A1, GABRE, FABP6, PRDX2, MAPK8, HNRNPK, RPL37, BMI1, MIS18BP1, ZNF462, MTCL2, PPDPF, MGAT5B, METTL13, LGALS8, ANKRD46, SEC14L2, PTTG1IP, CEBPZ, ANGPTL4, HNMT, TSPAN1, CSRP2,
TRAPPC6A, ARHGAP24, ATAD2, UCKL1, KLRK1, MXRA7, MAPKAPK3, TTC23, IQSEC1, HGSNAT, GNA11, SERINC3, MAPK7, MT-ND4, GATA6, SARS1, HM13, ZNF503, ZNF292, ZCWPW1, DHX35, ID3, MICOS13, LEMD1, SUCO,
GPD2, TAF4, EIF3E, IQCH, FAM120A, SCARB2, BNIP3, GBA1
